Gene set: PMC9473489-CTM2-12-e990-s010.xlsx-five Down DEGs list-Unnamed 7
Species: Homo sapiens
Database: Enrichr library Rummagene signatures
Study: PMC9473489
Set type: gene sets mined from supplementary tables of open-access papers
Resource: https://rummagene.com/

Labelled down (55):
RAB11FIP1 PPFIBP1 CEP192 AJAP1 SLC29A2 U2AF1 LMO4 RRP15 TRAT1 PPM1N ENPP2 TET2 PCNT AIG1 TLR4 SRBD1 USP16 ANK3 ADAMTS9 FUT8 DDHD1 MON2 MAPK10 MIOS TC2N
NDFIP2 CD36 NMNAT3 USH2A SV2B LAMC3 NFATC2 TMF1 LIN7A SNX33 SAMD15 DNM3 SKOR1 TBC1D1 NCALD DNAH5 CAST DISP2 HYDIN ITPRID2 CSMD2 GGPS1 DPP6 ADAMTS10 EPB41L5
P2RY1 GLG1 ALKBH3 ARV1 DDX59
